Organism: Homo sapiens
Source: ChEA3 tissue library, circulatory
Content: genes co-expressed with the factor in samples of this tissue

Co-expressed genes (300):
PLEKHS1, SKIDA1, ZNF114, LGI1, MEFV, CHST5, SPATA17, ZBTB8B, CDKL1, TRIM72, TTC22, PCDHB1, CEP43, CCT6B, ST8SIA1, PHACTR3, FFAR2, LYPD5, AC000367.1, MTHFD2P1, ZNF121, KB-1980E6.2, GSTO2, SLC25A45, PXYLP1,
RP11-484L7.1, KCNG4, AC002429.5, ZNF268, ZNF99, RP11-10O17.1, ANKS1B, ARHGEF26, CHDH, C1orf167, CNR2, RP11-113I24.1, IBA57, HNF4A, SLC35F1, ADD2, SOX11, GPR157, DCLRE1C, ZNF333, CNEP1R1, AICDA, RIC8B, CFAP251, EFCAB11,
PER2, PDZD7, MARCHF6, ZNF66, CNDP1, TMEM68, PPIL6, FZD5, RP11-629F19.1, RP11-687F6.4, CTD-2521M24.4, ZNF284, PATJ, HOMER2, TTPA, CCNB3P1, CTD-2369P2.10, BCDIN3D, PAN3, DCAF4L1, OR9Q1, SLITRK2, AC013474.4, GAN, UBTFL11,
AMER3, SENP7, RP11-15G8.1, VDAC1P8, OR51E2, PDGFA, CTC-479C5.12, ELAVL3, RP1-296G17.3, EFNA5, MYO3B, BCL11A, CYP3A5, LDLRAD1, NABP1, THRB, APOOL, AC003045.1, AC006133.3, AC012497.2, AC073987.2, BPY2, BPY2B, BPY2C, CA5AP1,
CTB-14A14.1, CTD-2526A2.6, DEFB128, DUSP21, GPM6BP3, GSTA6P, IGLVV-66, LRRC34P1, MARK2P12, MED15P4, MTCO2P25, MTND4LP10, MTND4P18, OR2AH1P, OR2T27, OR4A2P, OR4G4P, PIGPP4, RP1-32I10.11, RP1-37N7.6, RP11-113D6.9, RP11-159K7.1, RP11-169E6.3, RP11-268P4.2, RP11-419C19.1,
RP11-432M8.17, RP11-536P16.8, RP11-655G22.2, RP11-775E10.1, RP11-983G14.2, RP13-34L8.7, RPSAP34, TBC1D3P4, TP53TG3GP, TRIM60P15, TUBB4BP4, VN1R34P, WI2-88277B6.1, AC006509.7, RP5-1198O20.5, EEF1A1P31, ABC7-481722F1.1, AC003958.1, AC005034.2, AC009892.5, AC026185.1, AC134915.1, AZGP1P2, CTD-2206N4.1, DEFB117,
GUSBP10, IGHV3OR16-6, IGHV7-40, IGLV1-41, KRT41P, KRTAP1-4, NMS, OR2H4P, OR4A48P, OR4R2P, OR51A2, OR51N1P, OR5J7P, OR6C69P, PRAMEF25, RP1-209B9.2, RP1-249C1.1, RP1-91N13.1, RP11-1137G4.5, RP11-21I4.4, RP11-248B24.5, RP11-265D19.7, RP11-289I10.3, RP11-393I23.3, RP11-432M8.14,
RP11-498E11.2, RP11-536P16.4, RP11-550A9.1, RP11-554L12.3, RP11-666A1.7, RP11-740N7.3, RP11-745K9.2, RP11-97F8.1, RP4-551E13.2, RPS28P8, RPS29P24, SLC2A13P1, VPREB1, HMGN2P17, Z97634.3, RP11-480I12.9, CELF5, SIX3, RP13-93L13.2, LLNLF-187D8.1, STK31, ARX, RP5-928E24.4, RP11-617J18.1, GGT6,
CRB1, TLR10, RP11-492D6.3, SLC25A48, CIROZ, GARIN3P1, PLD5, LRRC19, CEPT1, ABC13-47656900H15.1, ANKRD22, ARID3A, PCNX2, KCNJ14, GJD2, ME2, ZNF462, LYPD4, TTYH1, MTR, CA5A, ALG14, GCM1, SCYL3, ZNF688,
TTC39C, IQCN, TCF24, KLLN, BICDL2, SLC60A2P1, IGHV3OR16-16, OR6C71P, RP11-10F11.3, CCDC170, SYT12, PCDHA5, OR5AL2P, FAM124A, POTEI, RIPPLY3, ITPRIPL1, GRM3, UQCRHL, RP11-354K4.1, KLRK1, CST9LP1, LCE6A, RP11-554D14.5, RP11-69A21.2,
UBTFL9, MARVELD3, BACH2, AC007040.11, SULT1A1, DCD, RAB12, KRT17P6, LRRC4C, CICP27, HTATSF1P1, AC073055.2, FAM76A, LIN52, LCMT2, ANKRD36BP1, RP11-154D6.2, RP11-503N18.5, ARHGAP44, WDR36, IGHV1OR15-2, METTL2A, KAT7, SLC3A1, ABC7-42418200C9.1,
TPM4P1, G6PC2, MACC1, AC016908.1, BTN3A2, IFNL3P1, RPS13P2, EML6, FAR2P1, OR4R1P, ZNF385C, AC091493.1, TBR1, UNGP1, NEK8, ADAM29, MIX23, CACNA1E, CPEB1, AC013470.8, ARF6, AC004386.4, SLC17A8, NMD3, KLHDC7A

Transcription factor: ONECUT3 (one cut homeobox 3)
